protein autophosphorylation
Escherichia coli K-12, Gene Ontology annotations

The phosphorylation by a protein of one or more of its own amino acid residues (cis-autophosphorylation), or residues on an identical protein (trans-autophosphorylation).

Identifier: GO:0046777
Synonyms: protein amino acid autophosphorylation
Parent terms: is a protein phosphorylation
Child terms with annotated genes: peptidyl-serine autophosphorylation (2); peptidyl-tyrosine autophosphorylation (2)
Aspect: biological process
Evidence codes: IDA direct assay; IMP mutant phenotype

Genes annotated directly (28):
- cpxA (sensor histidine kinase CpxA): involved in, IDA PMID:9401031
- CheA(L): acts upstream of or within, IDA PMID:3313398
- hprS (sensor histidine kinase HprS): involved in, IDA PMID:15522865
- rstB (sensor histidine kinase RstB): acts upstream of or within, IDA PMID:15522865
- sucD (succinyl-CoA synthetase subunit alpha): acts upstream of or within, IMP PMID:1986797
- evgS (sensor histidine kinase EvgS): acts upstream of or within, IDA PMID:9535079
- narX (sensor histidine kinase NarX): acts upstream of or within, IDA PMID:8473280
- dpiB (sensor histidine kinase DpiB): acts upstream of or within, IDA PMID:19202292
- yeaG (protein kinase YeaG): acts upstream of or within, IDA PMID:18276156
- phoR (sensor histidine kinase PhoR): acts upstream of or within, IDA PMID:2693738
- envZ (sensor histidine kinase EnvZ): acts upstream of or within, IDA PMID:2668953 | involved in, IMP PMID:10973966
- creC (sensory histidine kinase CreC): acts upstream of or within, IDA PMID:2228961
- arcB (sensor histidine kinase ArcB): acts upstream of or within, IDA PMID:1512197 | involved in, IMP PMID:20097862
- zraS (sensor histidine kinase ZraS): acts upstream of or within, IDA PMID:15522865
- glmM (phosphoglucosamine mutase): acts upstream of or within, IDA PMID:10671448
- phoQ (sensor histidine kinase PhoQ): acts upstream of or within, IMP PMID:15522865; IDA PMID:16041131
- glrK (histidine kinase GlrK): acts upstream of or within, IDA PMID:15522865; IDA PMID:32065419
- dcuS (sensor histidine kinase DcuS): acts upstream of or within, IDA PMID:12167640
- torS (sensor histidine kinase TorS): acts upstream of or within, IMP PMID:9135110
- kdpD (sensor histidine kinase KdpD): involved in, IDA PMID:8223625; IDA PMID:8276778; IDA PMID:9099740
- uhpB (sensor histidine kinase UhpB): acts upstream of or within, IDA PMID:11739766
- era (30S ribosomal subunit maturation GTPase Era): acts upstream of or within, IDA PMID:8919456
- atoS (sensor histidine kinase AtoS): acts upstream of or within, IDA PMID:18534200
- tsaE (N(6)-L-threonylcarbamoyladenine synthase, TsaE subunit): acts upstream of or within, IDA PMID:28890133
- basS (sensor histidine kinase BasS): acts upstream of or within, IDA PMID:8282725
- ppk (polyphosphate kinase): acts upstream of or within, IDA PMID:11106368
- baeS (sensor histidine kinase BaeS): acts upstream of or within, IDA PMID:8282725
- rcsC (histidine kinase RcsC): acts upstream of or within, IDA PMID:11309126

Further genes annotated to more specific terms (4):
- etk (protein-tyrosine kinase Etk)
- hflX (ribosome rescue factor HflX)
- hipA (serine/threonine-protein kinase toxin HipA)
- wzc (protein-tyrosine kinase Wzc)
